Organism: Homo sapiens
Source: miEAA, NPInter mature

microRNAs (6):
hsa-miR-129-5p, hsa-miR-151a-3p, hsa-miR-186-3p, hsa-miR-299-3p, hsa-miR-3529-5p, hsa-miR-361-3p

microRNA set: MAP4K5
